Organism: Homo sapiens
Source: miEAA, TransmiR Transcription factors precursor

microRNAs (76):
- hsa-let-7c
- hsa-mir-10396a
- hsa-mir-1203
- hsa-mir-12136
- hsa-mir-1249
- hsa-mir-125b-2
- hsa-mir-143
- hsa-mir-145
- hsa-mir-181a-1
- hsa-mir-181b-1
- hsa-mir-208b
- hsa-mir-2909
- hsa-mir-29a
- hsa-mir-29b-1
- hsa-mir-30a
- hsa-mir-3133
- hsa-mir-3159
- hsa-mir-3169
- hsa-mir-3175
- hsa-mir-335
- hsa-mir-3605
- hsa-mir-3648-2
- hsa-mir-3680-2
- hsa-mir-371a
- hsa-mir-372
- hsa-mir-373
- hsa-mir-4258
- hsa-mir-4262
- hsa-mir-4266
- hsa-mir-4300
- hsa-mir-4329
- hsa-mir-4426
- hsa-mir-4435-1
- hsa-mir-4435-2
- hsa-mir-4476
- hsa-mir-4478
- hsa-mir-4485
- hsa-mir-4519
- hsa-mir-4540
- hsa-mir-4661
- hsa-mir-4684
- hsa-mir-4699
- hsa-mir-4713
- hsa-mir-4744
- hsa-mir-4758
- hsa-mir-4768
- hsa-mir-4770
- hsa-mir-4794
- hsa-mir-5003
- hsa-mir-5186
- hsa-mir-5194
- hsa-mir-548am
- hsa-mir-548f-1
- hsa-mir-5684
- hsa-mir-604
- hsa-mir-6073
- hsa-mir-621
- hsa-mir-6512
- hsa-mir-663a
- hsa-mir-6717
- hsa-mir-6772
- hsa-mir-6774
- hsa-mir-6775
- hsa-mir-6806
- hsa-mir-6880
- hsa-mir-7106
- hsa-mir-7156
- hsa-mir-7704
- hsa-mir-7706
- hsa-mir-7844
- hsa-mir-7974
- hsa-mir-885
- hsa-mir-9-2
- hsa-mir-922
- hsa-mir-938
- hsa-mir-99a

microRNA set: FOXH1
